Relations of Homo sapiens RNF149 in MSigDB transcription factor motif sets, through Pathway Commons

RNF149 has its expression controlled by FOXA1; JUN; NRF1.